RNA modification: absent (tunicamycin)
Saccharomyces cerevisiae S288C, Saccharomyces Genome Database phenotype annotations

Parent terms: is a RNA modification: absent

Genes whose perturbation gives this phenotype (1):
- MED2 (Med2p): overexpression, classical genetics, compared to an increase in the spliced HAC1 mRNA in tunicamycin treated wt cells, there is no obviou PMID:33045248
